# Semantic dementia

Organism: Homo sapiens
Source: Enrichr library Rare Diseases GeneRIF ARCHS4 Predictions
Set type: genes associated with a disease
Resource: https://www.ncbi.nlm.nih.gov/gene/about-generif

Genes (200):
ABCA2, ABHD12, ABR, ACAP3, ACIN1, ADD1, ADGRB2, AGAP3, AGPAT3, AKT1, ANAPC2, ANKRD52, AP1B1, AP2B1, AP2M1, AP3D1, APH1A, APLP2, APP, ARF3, ARHGAP35, ARHGEF11, ARHGEF2, ARHGEF25, ARL8A,
ASPNAT, ATN1, ATP1A1, ATP6V0C, ATRN, ATXN2L, ATXN7L3, B4GALT5, BAG6, BCL2L2, BLTP2, BRSK1, CALM3, CAMKK2, CAMTA2, CAPNS1, CARM1, CCAR2, CD81, CDC42BPB, CDC50A, CENPB, CHMP4B, CIC, CLCN7,
CLIP2, CLPTM1, CLSTN3, CMTR1, CTIF, CTSZ, DAGLA, DCTN1, DLG4, DNAJB2, DNAJC5, DYNC1H1, DYNLL2, EIF4G1, EPB41L3, FAIM2, FAM168A, FAM168B, FBXL19, FLII, GAA, GABARAPL1, GANAB, GAS7, GDI1,
GIT1, GLUD1, GLYR1, GNB1, GNL1, GPR107, GRINA, GSK3A, HCN2, HDLBP, HIRA, HNRNPUL2, HTT, IGF2R, IGSF8, ILRUN, INF2, ISY1-RAB43, ITPK1, KCNC3, KCNJ9, KCTD2, KDM5C, KHSRP, KLC2,
KLF16, LAMP1, LASP1, LMTK3, LYNX1, MADD, MAFG, MAP2K1, MAP4, MAP7D1, MAPK8IP3, MAPKAPK2, MAPRE3, MFN2, MGAT1, MINK1, MPRIP, MTSS2, MYO9B, NACC1, NACC2, NCDN, NCS1, NDST1, NEURL4,
NFE2L1, NOMO1, NOMO2, NOP9, NUCB1, OGFR, PACSIN2, PDXK, PFKFB3, PHRF1, PI4K2A, PI4KA, PICALM, PIP5K1C, PKM, PLD3, PLEKHM2, PNPLA6, PPARD, PPP1R12C, PPP1R9B, PPP3R1, PRKACA, PRPF19, PRRC2A,
PSAP, PTPA, PTPN11, RAB35, RAB5C, RAD23B, RALGDS, RAPGEF1, SBF1, SCAF1, SDF4, SEC61A1, SH3BP5L, SIRPA, SKI, SLC25A23, SLC39A7, SMG5, SPTAN1, SRC, SREBF2, SRXN1, STRN4, SUPT5H, SUPT6H,
TAOK2, TBC1D9B, TEF, TFE3, TMEM127, TMEM63B, TNPO2, TOLLIP, TPCN1, TPD52L2, TPPP, TTYH3, U2AF2, UBQLN1, UPF1, USF2, USP12, USP5, WBP2, YKT6, YWHAG, YWHAH, ZC3H7B, ZDHHC5, ZER1
